Organism: Mus musculus
Source: Alliance of Genome Resources disease annotations
Evidence codes: IEA electronic annotation

Associated genes (2):
- Eef1a1 (eukaryotic translation elongation factor 1 alpha 1): implicated via orthology, IEA based on TEF1 (Sce), TEF2 (Sce)
- Eef1a2 (eukaryotic translation elongation factor 1 alpha 2): implicated via orthology, IEA based on EEF1A2 (Hsa), TEF1 (Sce), TEF2 (Sce)

Disease: developmental and epileptic encephalopathy 33
A developmental and epileptic encephalopathy characterized by onset in the first months of life of seizures and severe global developmental delay with impaired intellectual development and poor or absent speech that has material basis in heterozygous mutation in the EEF1A2 gene on chromosome 20q13.
Identifier: DOID:0080463
Synonyms: DEE33; early infantile epileptic encephalopathy 33; EIEE33
Parent terms: is a early infantile epileptic encephalopathy; is a autosomal dominant disease; is a developmental and epileptic encephalopathy
